GO term: female meiosis I
Species: Bos taurus
Database: Gene Ontology annotations
Description: The cell cycle process in which the first meiotic division occurs in the female germline.
Identifier: GO:0007144
Synonyms: female meiosis I nuclear division
Parent terms: is a meiosis I; is a female meiotic nuclear division
Child terms with annotated genes: spindle assembly involved in female meiosis I (1)
Aspect: biological process
Evidence codes: IBA biological aspect of ancestor; IEA electronic annotation

Genes annotated directly (3):
- DMC1 (DNA meiotic recombinase 1): involved in, IEA
- MEIOC (meiosis specific with coiled-coil domain): involved in, IBA; IEA
- HSF2BP (heat shock transcription factor 2 binding protein): involved in, IEA

Further genes annotated to more specific terms (1):
NDC80
